# Isolated Noncompaction of the Ventricular Myocardium

Organism: Mus musculus
Source: Rat Genome Database disease ontology annotations
Evidence codes: IMP mutant phenotype; ISO sequence orthology

Rare congenital cardiomyopathies characterized by the lack of left ventricular myocardium compaction. The noncompaction results in numerous prominent trabeculations and a loose myocardial meshwork (spongy myocardium) in the LEFT VENTRICLE. Heterogeneous clinical features include diminished systolic function sometimes associated with left ventricular dilation, that presents either neonatally or progressively. Often, the RIGHT VENTRICLE is also affected. CONGESTIVE HEART FAILURE; PULMONARY EMBOLISM; and ventricular ARRHYTHMIA are commonly seen.

Genes annotated directly (4):
- Nr2c2 (nuclear receptor subfamily 2, group C, member 2): IMP PMID:21221781
- Lamp2 (lysosomal-associated membrane protein 2): ISO from ClinVar PMID:10972294
- Mybpc3 (myosin binding protein C, cardiac): ISO from ClinVar PMID:25741868
- Ldb3 (LIM domain binding 3): ISO from ClinVar PMID:25741868

Further genes annotated to more specific terms (44):
Actn2 Afg2a Alpk3 Ankrd1 Cbl Chd4 Ctnna3 Des Dmd Dsc2 Dsg2 Dsp Eya4 Hcn4 Jph2 Jup Lama4 Lmna Mib1 Mipep Myh6 Myh7 Myh7b Mylk2 Nexn
Pdgfrb Pkp2 Prdm16 Raf1 Rbm20 Ryr2 Scn5a Slc39a8 Tab2 Tafazzin Tbx19 Tbx20 Tmem43 Tnnc1 Tnnt2 Tpm1 Ttn Vcl Ywhae

Identifier: DOID:9000596
Synonyms: Isolated Noncompaction of the Left Ventricular Myocardium, X-Linked; Isolated Non-compaction of the Ventricular Myocardium; Noncompaction of the Left Ventricular Myocardium, Autosomal Dominant
Parent terms: is a X-linked monogenic disease; is a endocardial fibroelastosis; is a congenital heart disease; is a Multiple Abnormalities
Child terms with annotated genes: left ventricular noncompaction (46)
